Organism: Mus musculus
Source: singleCellBase
Tissue: Heart

Markers, PMID 32521264 (2):
Fn1 Tcf21

Cell type: Fibroblasts-like cells, Heart
Papers: PRMT1-p53 Pathway Controls Epicardial EMT and Invasion
